Gene set: SM(d18:0/18:1(11Z))
Species: Homo sapiens
Database: Harmonizome dataset HMDB Metabolites of Enzymes
Link: http://www.hmdb.ca/metabolites/HMDB12088
Set type: metabolite
Association: protein-metabolite associations by manual literature curation
Measurement: association by literature curation

Genes (48):
B3GALT5, B3GAT1, B3GNT5, CD1A, CD1B, CD1C, CD1D, CD1E, CPTP, ENPP7, GBA2, GBGT1, GLTP, GLTPD2, GM2A, GPAA1, LBP, NPC2, PIGA, PIGB, PIGC, PIGF, PIGG, PIGH, PIGK,
PIGL, PIGM, PIGN, PIGO, PIGP, PIGQ, PIGS, PIGT, PIGU, PIGV, PIGW, PIGX, PIGY, PIGZ, PLCD3, PLEKHA8, PLEKHA8P1, PSAP, SAMD8, SMPD1, SMPD2, SMPD3, SMPD4
